# Lung_not_cancer_Bhattacharya09_16genes

Organism: Homo sapiens
Source: GeneSigDB
Tissue: Lung not cancer
Study organism: Human
Platform: affy_U133Plus2
Source paper: PMID 18849563, Table51

Table 5. Differental expression analysis between cases and controls by qPCR

Genes (13):
- C1QTNF7 (C1q and TNF related 7)
- CIRBP (cold inducible RNA binding protein)
- CTSK (cathepsin K)
- CYYR1 (cysteine and tyrosine rich 1)
- HIF3A (hypoxia inducible factor 3 subunit alpha)
- HPGD (15-hydroxyprostaglandin dehydrogenase)
- KIT (KIT proto-oncogene, receptor tyrosine kinase)
- KITLG (KIT ligand)
- KLF8 (KLF transcription factor 8)
- PHACTR2 (phosphatase and actin regulator 2)
- RUNX1T1 (RUNX1 partner transcriptional co-repressor 1)
- SERPINB9 (serpin family B member 9)
- ZNF207 (zinc finger protein 207)
